Organism: Gallus gallus
Source: Gene Ontology annotations
Aspect: molecular function
Evidence codes: IEA electronic annotation

Genes annotated directly (2):
- ABCB1LA (ATP-binding cassette, sub-family B (MDR/TAP), member 1-like A): enables, IEA
- ABCA2 (ATP binding cassette subfamily A member 2): enables, IEA

GO term: ceramide floppase activity
Catalysis of the movement of ceramide from the cytosolic to the exoplasmic leaflet of a membrane, using energy from the hydrolysis of ATP.
Identifier: GO:0099038
Synonyms: ceramide floppase activity (cytosolic to exoplasmic leaflet)
Parent terms: is a sphingolipid floppase activity
